Organism: Drosophila melanogaster
Source: Gene Ontology annotations
Aspect: biological process
Evidence codes: IMP mutant phenotype

Genes annotated directly (2):
- Ir8a (Ionotropic receptor 8a): involved in, IMP PMID:23804096
- Ir64a (Ionotropic receptor 64a): involved in, IMP PMID:23804096

GO term: response to chlorate
Any process that results in a change in state or activity of a cell or an organism (in terms of movement, secretion, enzyme production, gene expression, etc.) as a result of a chlorate stimulus.
Identifier: GO:0010157
Parent terms: is a response to oxygen-containing compound
